KLHL9 (Homo sapiens): relations recorded in curated interaction databases

KLHL9 interacts with ARIH1 (BioGRID) [PMID 27565346]; ATP1A4 (BioGRID) [PMID 33961781]; AURKB (IntAct/BioGRID) [PMID 17543862, 19995937]; BACH2 (BioGRID) [PMID 33961781]; BHLHE23 (BioGRID) [PMID 33961781]; BICD2 (BioGRID) [PMID 28718761]; C1QTNF3 (BioGRID) [PMID 33961781]; CEP170 (IntAct/BioGRID) [PMID 26638075]; COPS5 (IntAct/BioGRID) [PMID 19615732, 21145461]; COPS6 (IntAct/BioGRID) [PMID 19615732, 21145461]; CUL3 (IntAct/BioGRID) [PMID 17543862, 19295130, 19995937, 20554658, 21145461, 30190310 and 5 more]; CUL4A (IntAct/BioGRID) [PMID 21145461]; DCUN1D1 (IntAct/BioGRID) [PMID 21145461]; DISC1 (IntAct) [PMID 31413325]; ENC1 (IntAct/BioGRID) [PMID 30190310, 33961781]; ETV6 (BioGRID) [PMID 33961781]; FAM219B (BioGRID) [PMID 33961781]; FBXL17 (IntAct/BioGRID) [PMID 30190310, 33961781]; FIBIN (BioGRID) [PMID 33961781]; GIPC1 (BioGRID) [PMID 33961781]; GJA3 (BioGRID) [PMID 33961781]; GNLY (BioGRID) [PMID 33961781]; GPS1 (BioGRID) [PMID 33961781]; HEXIM1 (BioGRID) [PMID 33961781]; HEXIM2 (BioGRID) [PMID 33961781].
KLHL9 interacts with HNRNPL (BioGRID) [PMID 28611215]; HOXB1 (BioGRID) [PMID 33961781]; HSCB (IntAct) [PMID 24606901]; IGFBP4 (BioGRID) [PMID 33961781]; INO80E (BioGRID) [PMID 33961781]; IPP (BioGRID) [PMID 33961781]; IRS1 (BioGRID) [PMID 31515271]; KDM5A (BioGRID) [PMID 33961781]; KIF14 (BioGRID) [PMID 31586073]; KIRREL2 (BioGRID) [PMID 33961781]; KISS1 (BioGRID) [PMID 33961781]; KLHL12 (IntAct) [PMID 30190310]; KLHL13 (IntAct/BioGRID) [PMID 17543862, 19615732, 19995937, 21145461, 30190310, 31515271 and 2 more]; KLHL14 (BioGRID) [PMID 33961781]; KLHL21 (IntAct/BioGRID) [PMID 19995937, 30190310, 33961781]; KLHL22 (IntAct/BioGRID) [PMID 19995937, 28514442, 30190310, 33961781]; KLHL24 (IntAct/BioGRID) [PMID 30190310, 33961781]; KLHL25 (IntAct) [PMID 30190310]; KLHL26 (IntAct/BioGRID) [PMID 30190310, 33961781]; KLHL28 (BioGRID) [PMID 33961781]; KLHL29 (BioGRID) [PMID 24778252, 33961781]; LY86 (BioGRID) [PMID 33961781]; MCFD2 (BioGRID) [PMID 33961781]; MPI (BioGRID) [PMID 33961781]; MYH7 (BioGRID) [PMID 33961781].
KLHL9 interacts with MYH8 (BioGRID) [PMID 33961781]; MZB1 (BioGRID) [PMID 33961781]; NEDD8 (IntAct/BioGRID) [PMID 21145461]; NOG (BioGRID) [PMID 33961781]; NUDCD3 (IntAct/BioGRID) [PMID 25036637, 33961781]; NXT2 (BioGRID) [PMID 33961781]; PCDHGA5 (BioGRID) [PMID 33961781]; PINK1 (BioGRID) [PMID 31300519]; PLK1 (BioGRID) [PMID 23455478]; RBM11 (BioGRID) [PMID 33961781]; RBX1 (BioGRID) [PMID 33504946]; SCRIB (BioGRID) [PMID 33961781]; SKP1 (IntAct) [PMID 30190310]; SOX5 (BioGRID) [PMID 33961781]; SPDEF (BioGRID) [PMID 33961781]; SYT3 (BioGRID) [PMID 33961781]; TMEM171 (BioGRID) [PMID 33961781]; TMEM44 (BioGRID) [PMID 33961781]; TPRN (BioGRID) [PMID 33961781]; TPST2 (BioGRID) [PMID 33961781]; TRIM41 (BioGRID) [PMID 33961781]; TUBA3C (BioGRID) [PMID 33961781]; UBE2D1 (BioGRID) [PMID 17543862]; UBE2M (BioGRID) [PMID 28581483]; USP25 (IntAct/BioGRID) [PMID 19615732, 28619731, 33961781].
KLHL9 interacts with VIP (BioGRID) [PMID 33961781]; WNT3A (BioGRID) [PMID 33961781]; ZNF414 (BioGRID) [PMID 33961781]; ZNF444 (BioGRID) [PMID 33961781].
KLHL9 is in a complex with CUL3 (IntAct/CORUM) [PMID 14681455, 17543862, 24959344, 29249570, 35580799]; KLHL13 (CORUM) [PMID 17543862]; RBX1 (IntAct/CORUM) [PMID 14681455, 17543862, 24959344, 29249570, 35580799].